Organism: Mus musculus
Source: miEAA, miRTarBase mature

microRNAs (2):
mmu-miR-425-5p, mmu-miR-7b-5p

microRNA set: Stmn2
